Organism: Dictyostelium discoideum
Source: Gene Ontology annotations
Aspect: biological process
Evidence codes: IBA biological aspect of ancestor

Genes annotated directly: involved in, IBA (8):
DDB_G0284177, nfaA, DDB_G0282941, DDB_G0271552, ngap, DDB_G0282055, DDB_G0274211, DDB_G0277675

Further genes annotated to more specific terms (139):
- aprA (PhoPQ-activated pathogenicity-related protein)
- ccdc94 (hypothetical protein)
- cnrN (C2 tensin-type domain-containing protein)
- corB (WD-40 repeat-containing protein)
- Dd5P4 (RhoGAP domain-containing protein)
- DDB_G0267588 (hypothetical protein)
- DDB_G0267776 (hypothetical protein)
- DDB_G0268820 (hypothetical protein)
- DDB_G0270176 (leucine-rich repeat-containing protein)
- DDB_G0271288 (NPR2 family protein)
- DDB_G0271350 (hypothetical protein)
- DDB_G0271806 (RapGAP/RanGAP domain-containing protein)
- DDB_G0271860 (hypothetical protein)
- DDB_G0272486 (Arf guanyl-nucleotide exchange factor)
- DDB_G0272696 (hypothetical protein)
- DDB_G0273101 (SEC7-like domain-containing protein)
- DDB_G0273199 (hypothetical protein)
- DDB_G0273729 (hypothetical protein)
- DDB_G0273831 (SEC7-like domain-containing protein)
- DDB_G0274833 (hypothetical protein)
- DDB_G0276057 (UBA domain-containing protein)
- DDB_G0276549 (RapGAP/RanGAP domain-containing protein)
- DDB_G0277071 (hypothetical protein)
- DDB_G0277257 (hypothetical protein)
- DDB_G0277747 (hypothetical protein)
- DDB_G0279099 (DEP domain containing protein)
- DDB_G0279241 (Arf guanyl-nucleotide exchange factor)
- DDB_G0279427 (sestrin-like protein)
- DDB_G0279823 (hypothetical protein)
- DDB_G0280221 (C2 calcium-dependent membrane targeting domain-containing protein)
- DDB_G0280247 (hypothetical protein)
- DDB_G0280527 (RapGAP/RanGAP domain-containing protein)
- DDB_G0280947 (UPF0171 family protein)
- DDB_G0280955 (RabGAP/TBC domain-containing protein)
- DDB_G0281111 (hypothetical protein)
- DDB_G0281809 (RapGAP/RanGAP domain-containing protein)
- DDB_G0282943 (RapGAP/RanGAP domain-containing protein)
- DDB_G0283057 (RapGAP/RanGAP domain-containing protein)
- DDB_G0283417 (hypothetical protein)
- DDB_G0283567 (hypothetical protein)
- DDB_G0284065 (RapGAP/RanGAP domain-containing protein)
- DDB_G0284243 (protein phosphatase 2C-related protein)
- DDB_G0284825 (RapGAP/RanGAP domain-containing protein)
- DDB_G0285449 (hypothetical protein)
- DDB_G0286931 (hypothetical protein)
- DDB_G0287875 (ras association domain-containing protein)
- DDB_G0288949 (hypothetical protein)
- DDB_G0288977 (IQGAP-related protein)
- DDB_G0290369 (Arf guanyl-nucleotide exchange factor)
- DDB_G0290771 (Arf guanyl-nucleotide exchange factor)
- DDB_G0291510 (RapGAP/RanGAP domain-containing protein)
- DDB_G0291948 (hypothetical protein)
- DDB_G0292036 (hypothetical protein)
- DDB_G0292056 (hypothetical protein)
- DDB_G0292160 (hypothetical protein)
- DDB_G0292880 (hypothetical protein)
- DDB_G0292920 (C2 tensin-type domain-containing protein)
- DDB_G0293044 (hypothetical protein)
- DDB_G0304683 (hypothetical protein)
- DG1105 (armadillo-like helical domain-containing protein)
- dst1 (STE20 family protein kinase)
- dst3 (STE20 family protein kinase)
- dst4 (STE20 family protein kinase)
- dwwA (WW domain-containing protein)
- fam40 (FAM40 family protein)
- gacG (RhoGAP domain-containing protein)
- gbpC (DEP domain-containing protein)
- gefA (Ras guanine nucleotide exchange factor)
- gefB (Ras guanine nucleotide exchange factor)
- gefH (Ras guanine nucleotide exchange factor)
- gefM (Ras guanine nucleotide exchange factor)
- glkA (GSK family protein kinase)
- gpaI (G-protein subunit alpha 9)
- gpbA (G protein b)
- grlL (G-protein-coupled receptor family 3 protein 11)
- gskA (GSK family protein kinase)
- gxcA (IQ calmodulin-binding domain-containing protein)
- gxcN (RhoGEF domain-containing protein)
- hd (Huntingtin family protein)
- ireA (IRE family protein kinase)
- krsA (MST subfamily kinase)
- krsB (MST subfamily kinase)
- lst8 (WD40 repeat-containing protein)
- mapbpip (hypothetical protein)
- mkpA (MAP kinase phosphatase)
- mpl1 (leucine-rich repeat-containing protein)
- mpl2 (leucine-rich repeat-containing protein)
- mpl3 (leucine-rich repeat-containing protein)
- myoM (Rac guanyl-nucleotide exchange factor)
- p2xA (P2X receptor)
- p2xB (hypothetical protein)
- p2xC (hypothetical protein)
- p2xD (hypothetical protein)
- p2xE (hypothetical protein)
- pakA (PAKA subfamily protein kinase)
- pakB (PAKA subfamily protein kinase)
- pakC (PAKA subfamily protein kinase)
- pakD (PAKA subfamily protein kinase)
- pakG (PAKL subfamily protein kinase)
- pakH-1 (PAKL subfamily protein kinase)
- pakH-2 (PAKL subfamily protein kinase)
- pde3 (cGMP-specific phosphodiesterase)
- pde4 (cAMP-specific phosphodiesterase)
- pde7 (cAMP phosphodiesterase)
- pdeD (beta-lactamase domain-containing protein)
- pdkA (PDK1 family protein kinase)
- pdkB (PDK1 family protein kinase)
- pdsA (cAMP phosphodiesterase)
- piaA (cytosolic regulator of adenylate cyclase)
- pikA (phosphatidylinositol-4,5-diphosphate 3-kinase)
- pikB (phosphatidylinositol-4,5-diphosphate 3-kinase)
- pkbA (AKT family protein kinase)
- pkgB (SGK family protein kinase)
- prmt2 (protein arginine methyltransferase)
- prpf4B (DYRK family protein kinase)
- pten (3-phosphatidylinositol 3-phosphatase)
- racE (Rho GTPase)
- ragA (Ras-related GTP-binding protein)
- ragC (Ras-related GTP-binding protein)
- rapA (Ras GTPase)
- rapgap1 (RapGAP/RanGAP domain-containing protein)
- rapgapB (RapGAP/RanGAP domain-containing protein)
- rasC (Ras GTPase)
- rasG (Ras GTPase)
- rdiA (hypothetical protein)
- rdiB (rho GDP-dissociation inhibitor-like protein)
- regA (cAMP phosphodiesterase)
- rgn (senescence marker protein-30 family protein)
- rheb (Ras GTPase)
- sec13 (WD40 repeat-containing protein)
- secG (Arf guanyl-nucleotide exchange factor)
- selk (selenoprotein K)
- wdr24 (WD40 repeat-containing protein)
- wdr91 (WD40 repeat-containing protein)
- xacA (RhoGAP domain-containing protein)
- zizA (DOCK family protein)
- zizB (DOCK family protein)
- zizC (DOCK family protein)
- zizD (DOCK family protein)

GO term: regulation of intracellular signal transduction
Any process that modulates the frequency, rate or extent of intracellular signal transduction.
Identifier: GO:1902531
Synonyms: regulation of intracellular signaling cascade; regulation of intracellular signaling chain
Parent terms: is a regulation of signal transduction
Regulates: regulates intracellular signal transduction
Child terms with annotated genes: regulation of TOR signaling (29); regulation of intracellular steroid hormone receptor signaling pathway (1); regulation of hippo signaling (3); regulation of canonical NF-kappaB signal transduction (1); regulation of MAPK cascade (28); regulation of calcium-mediated signaling (9); regulation of small GTPase mediated signal transduction (54); regulation of phosphatidylinositol 3-kinase/protein kinase B signal transduction (23); regulation of cAMP/PKA signal transduction (5); regulation of endoplasmic reticulum unfolded protein response (2); regulation of signal transduction by p53 class mediator (1); regulation of cell cycle checkpoint (1); negative regulation of intracellular signal transduction (43); positive regulation of intracellular signal transduction (39); regulation of SREBP signaling pathway (1)
